GPRC6A (Homo sapiens): relations recorded in curated interaction databases

GPRC6A interacts with APC (BioGRID) [PMID 29045831]; BCL7C (BioGRID) [PMID 26496610]; CD109 (BioGRID) [PMID 26496610]; CSNK1E (BioGRID) [PMID 26496610]; FAM83H (BioGRID) [PMID 26496610]; GAPVD1 (BioGRID) [PMID 26496610]; HMGN3 (BioGRID) [PMID 26496610]; ITGA1 (BioGRID) [PMID 26496610]; KNL1 (BioGRID) [PMID 26496610]; PER1 (BioGRID) [PMID 26496610]; PPM1A (BioGRID) [PMID 26496610]; PRKAR2A (BioGRID) [PMID 26496610]; RASIP1 (BioGRID) [PMID 26496610]; SLC35E1 (BioGRID) [PMID 26496610]; SNX24 (BioGRID) [PMID 26496610]; TGFBR1 (BioGRID) [PMID 15761153]; TRIM3 (BioGRID) [PMID 26496610]; WWP2 (BioGRID) [PMID 26496610].